Organism: Homo sapiens
Source: Harmonizome dataset Pathway Commons Protein-Protein Interactions
Set type: interacting protein
Association: protein-protein associations from low-throughput or high-throughput protein-protein interaction data
Measurement: association by data aggregation

Genes (116):
COL4A5, RABEP1, MAP1B, CDC37, PPP2R5A, SAV1, RASSF5, PARVG, TCP1, ALDH18A1, PPFIA3, PPP2R1B, GFOD1, MAP4K4, RASSF3, MOB4, SNX5, CCT6B, CCT2, RALGAPA1, PPP2R5D, GOLGA2, GCC2, CCT7, PRR14L,
CNTROB, PPP2CB, STRIP2, PPP2R5B, CPAP, PPP2R2D, CCT4, STK24, PROSER2, BICD2, XPO6, MAP1S, RASSF4, STRN, PGAM5, SGO1, KEAP1, CCT3, VAPA, RUVBL2, PPP2CA, S100A9, EIF4EBP1, RAB8A, RBM7,
PPP2R1A, CEP43, STRN3, CTNNB1, ZRANB1, CTTNBP2NL, PDCD10, ANKLE2, PBK, PFDN2, HDAC6, SERTAD4, KIAA1671, STK25, STK4, CCT5, CEP192, SACK1B, FGFR1OP2, STK3, TAOK1, DNAJA2, FMNL1, NACC1, MTREX,
PPFIA1, CCT8, APC, HECTD1, RABGEF1, ZCCHC8, PPP2R3B, HERC2, SH3GLB2, FRYL, PPP2R2A, CCSER2, ERLIN2, SIKE1, PPME1, TAB1, CEP170B, OFD1, STRN4, CACYBP, RASSF1, PPFIA2, PFDN5, CCT6A, RASSF6,
STRIP1, FKBP15, PPP2R5E, ANXA1, RALGAPB, IGBP1, CTTNBP2, RASSF2, OPTN, VBP1, VAPB, PPP2R5C, NHSL3, PFDN6, DYNLL1, ACACA

Gene set: SLMAP
sarcolemma associated protein.  (NCBI Entrez Gene Database, 7871)
Link: http://www.ncbi.nlm.nih.gov/gene/7871
